Organism: Mus musculus
Source: MSigDB 2026.2.Mm, GO biological process

Members (1036):
Gba1, Rab1b, Pyurf, Rhoq, Entpd7, Atg5lrt, Mgat3, Ext1, Atp5f1a, Slc4a1, Hs3st6, Letmd1, Itm2b, Hprt1, Bmp2, Gk2, Gucy2f, Gucy1a1, Lyg1, Ccnd3, Pofut1, Hs2st1, Slc37a2, Ndufs2, Atp5pb,
B3galt4, Bace2, Sult1c1, Mfn1, Itih4, Hmmr, Ndufs5, Ptgdr, Chil5, Pigh, Vcp, Parg, Nt5e, Gxylt2, Rpn2, Nme1, B4galt7, Gla, Nudt14, Entpd4, Rab1a, Fam20b, Pofut2, Hs3st4, Slc9a1,
A4gnt, Pde5a, Kdsr, Ctps2, Psen1, St6galnac1, Nagk, Apcs, Slc4a4, Gucy2d, Pdgfrb, Pth2, Src, Fcsk, Mgat5b, Chst5, Sult2a8, Nudt18, Fignl1, Ihh, Hsd11b1, Flcn, Gpc1, Hyal3, Prkcd,
St3gal6, Dpagt1, Egf, Gapdhrt, Cbfa2t3, Pigw, Gmpr, Adcy6, Stat3, Myog, Il33, Pgap3, mt-Atp6, Prps1, Chst14, Myh7, Pkm, Gnpda1, Extl1, Jmjd8, Tkt, Porcn, Upp1, Pck2, Gdpd2,
Ampd2, Col6a1, Ndufv2, Mgat2, Bcl2l13, A3galt2, Aldh1a7, Ndufs1, Naglu, Chsy3, Adss2, Has2, Itih6, Ugt8a, Prkag1, Clpx, Mgat4c, Galnt11, Gnpnat1, Hkdc1, Aldob, Pofut4, Dnm1l, Cmpk1, Pfkfb4,
Pglyrp4, Pde7b, Hspa12a, Cfh, B3galt9, Ampd3, Sptlc1, Mdh1, St3gal3, Sirt6, Npr3, Fn3k, Il1b, Slc35d1, Atp6v1b1, Mgat4e, Stt3a, Aga, Ctns, Pde1a, Hs3st5, Gnat1, Nme4, Dck, Cmtm4,
Atp5f1e, Necab1, G6pc1, Atp5mg, Alg2, Chi3l1, Fzr1, Gucy2g, Slc4a10, Tgds, Fut9, Chst2, Spam1, Mtap, Ptger3, Gmppb, Gpr87, Pfkfb1, Gltp, Pigyl, Sec1, Tspo, Adcyap1, Hyal4, Pcx,
Bad, Ndufv3, Gk, Dtymk, Rrm2b, Cytl1, St6galnac6, Tmem59, Prkaa1, Gmds, Pnp, Pawr, Cela1, Gk5, Tmtc1, Gm2a, B3gat1, Gapdhs, Galnt9, Ust, Nudt9, Mgat4d, Acp6, Engase, Alg5,
Uox, Pde4b, Cmas, Tbpl1, Galnt13, Umps, Enoph1, St6galnac2, Adamts20, Hexb, Mtch2, Alg11, Fut8, Pigk, Ndst4, St3gal2, Adcy5, Gpat3, Slc10a7, Ndufa11, Man1a2, Yap1, Man2b2, Urad, Enpp1,
Sdhb, Lyg2, Tpi1, Ccdc134, Pgm3, Rrm1, Acan, Dpm1, Enpp4, Man2b1, Serpina1b, Prpsap1, Atp5mc2, Abhd6, Adamts12, Actn3, Prkag2, Hint1, Shmt1, Smpd3, Uxs1, Khk, Hs3st2, Tmsb4x, Pigs,
Mir1a-2, Lrrk2, Acot8, Trmt12, Ldhc, Hspa1a, St6galnac4, Ndufb11, B4galt1, Tyms, Reck, Xxylt1, Ada, Gfus, Sgms1, Hs3st3a1, Adss1, Cad, Pck1, St3gal4, Gpd1l, Impdh2, Aprt, Sult1b1, Fkrp,
Fuca1, Ramp1, Vegfb, Slc25a25, Edem2, Gusb, Nme3, Rpn1, Gdpd5, Piga, Eno3, Atp7a, Tkfc, Insr, Gucy1b2, Rfk, Adamts17, Tmtc3, B4gat1, Cdadc1, Slc2a10, Cln6, Uchl1, Gcnt1, Tm9sf2,
Chst9, St3gal1, Enpp3, Rnaseh2b, Zbtb20, Trp53, Gucy2c, Tk2, Glce, Igf1, Ndufb10, Phlda1, Trem2, Erp44, Angpt1, Pfkfb2, Pfkfb3, Opa1, St6galnac5, Macrod2, Gcnt2, Ugp2, Jak3, Hk3, Acp3,
Ids, Pals1, Pigb, Pid1, Dsel, Aldoa, Large1, Man2a2, Arsa, Itpa, Chst7, Bmpr2, Sgsh, Pgam2, Ucp2, Tusc3, Gbgt1, Sulf1, Fabp1, Galnt12, Man2a1, Dad1, Ap2a1, Apip, Mlst8,
Amdhd2, Zbtb7a, St8sia3, Ndufs6, Bloc1s6, Ndufa9, Pglyrp1, Adcy2, Necab3, Cd44, Rrm2, Nppc, Pgm1, B3gnt5, Glb1, Naga, St3gal5, Atpsckmt, Antkmt, Itih3, Atp4b, Renbp, Ahdc1, Chst11, Arfgef1,
Ago2, Poglut2, Uap1l1, Nme7, Mgat5, Pfkp, Mgat4b, mt-Nd3, Aqp11, Derl3, Xylt1, Alg3, Ctsl, Itm2c, Atp5pf, Pcsk6, Pnp2, Entpd1, Sptlc2, Hspa8, Cemip2, Mtor, Prkcsh, Ier3, Ndufb4,
Lct, Gal3st1, Chst13, Gnpda2, Fbxo44, Gal3st4, Alg1, Tk1, Shpk, Eno2, Chst1, Gata1, Gpd1, Itih5, Lipc, B4galnt1, B4galt4, Hyal5, Gimap7, Pigz, Plekha8, Slc30a5, Aldoc, Galnt18, Ppard,
Ndufs7, Samhd1, Upp2, Degs1, Fis1, Foxl1, Dpm3, Atp2b2, Pde4d, Pfkm, C1galt1, Gapdhrt2, Neu1, Parp1, Prkaa2, Nme5, Efl1, Chia1, Tet2, Hbegf, H6pd, Abcc9, Adi1, Cog3, Nanp,
Ednrb, Slc39a13, Sdhc, Prkn, Galt, Prxl2c, Xdh, Alg13, Itih2, Galnt5, Galnt4, Dpm2, Dolpp1, Poglut1, Bend3, Il4, Plcb1, Cda, Fut2, Has1, Rpe, Mri1, Taldo1, Aldoart2, Atp5mc3,
Slc25a35, Golga2, Hyal1, Gckr, Ins2, Ctbs, Psap, Gba2, Ndufc2, Alg8, Ccl19, Fam210b, Ndufb5, Ep300, Tyw3, Eno1, Gcnt3, Gfpt2, Chil6, Adcy8, Cartpt, Fbp1, Man1b1, Tmtc2, Fa2h,
Mogs, Cdk1, Nfkb1, Foxk1, Mgat1, Adcy3, Akr1c19, Ifng, Gykl1, Ndufa13, Mlxipl, Gck, Htr2a, Ndufs8, Pign, Rpia, Cemip, Pgap1, Pde10a, Sphk2, P2rx7, Atic, Galnt6, Fuom, Rasl2-9,
Nt5c2, Galnt15, Pigm, Oga, Rptor, Nppa, Aldh1a1, Uggt2, Pglyrp2, Gucy1b1, Soat1, Uprt, Manba, Npl, Il15, Chst8, Nt5m, Guca2b, Ola1, Ptger2, Nme6, Pigc, Prkag3, Serpina1a, Nt5c1b,
Mmp12, Neu2, Slc39a8, Pgm2, Ptx3, Epha2, Fut7, Nme9, Chst10, Man1a, Lcmt2, Alg10, Ahcyl1, Pfas, Paics, Uckl1, Ctps1, G6pc3, Ak9, Ctnnb1, Slc25a13, Slc25a10, Akr1a1, Uggt1, Bax,
Mgat4a, Adsl, Ndufa2, Arv1, Srd5a3, Trak2, Sulf2, Cwh43, Dpy19l1, Atp5me, Ppargc1a, Ndufa1, Gart, Galnt2, Pklr, Ngly1, Xpo4, Crppa, Ugdh, Atp1b1, Prps1l3, Cmpk2, Sult2a5, Hs6st1, Mdp1,
Ak3, Lyve1, Gnmt, Bpnt2, Tigar, Slc35d2, Adcy10, mt-Nd5, Acer2, Itih1, Rbks, Slc35g3, Gmppa, Pigl, B4galt5, Ddost, Vangl2, Adnp, Sccpdh, Csgalnact2, Ndufv1, Akr1c21, Pgap2, Trex1, Ahcyl2,
Galk1, Pglyrp3, Poglut3, Icmt, Ndufa12, Npr2, Pde7a, Hdac4, Chsy1, Rft1, Adcy7, Myh3, Ccl21a, Ndufb9, Hs3st1, Sult2a3, Glt28d2, Eno4, Rundc3a, Adpgk, Gal3st2c, Pxylp1, Gns, mt-Nd6, Gfpt1,
Abcc6, Ost4, Cst3, Galnt1, Habp4, Tet1, Ak2, Nmnat1, 1700009N14Rik, Myc, Gnptab, Fpgt, Prkaca, Ndufs4, Kit, Sult2a7, Xylt2, Tyw5, Tafazzin, Adamts7, Golph3, App, Ndufa6, Pate6, S100a1,
Ndufb8, Galnt3, Nt5c, Chst12, mt-Nd2, Ndufc1, Ndufs3, B3gnt9, Gm45837, Pigu, Mthfd1, Ugcg, Galnt16, Galc, Fbxo6, Stab2, Sult2a6, Ampd1, B3galt5, St6gal1, Nus1, Pfkl, Chil4, Slc35c2, Tet3,
Pgk2, Chst4, Has3, Ncor1, B3galnt2, Impdh1, Dera, Prps2, Plod3, Nudt5, Ddit4, Git1, Atp5f1b, Cog7, Guk1, Ndufb7, Gm6993, B3gnt7, Bpgm, Qng1, Sult2a1, Large2, Mfsd8, Ndufa10, Trip11,
Rhoa, 6430550D23Rik, Myh6, Foxk2, Atp5mf, Ran, Btk, Cers2, Ndufa8, Ovgp1, Ak1, Ppara, Mesd, Cant1, Fut1, Dguok, Tmem165, Atp6v1b2, Arl2, Ndufa7, Alg14, Ptger4, Pgap4, Dpys, Tcf7l2,
Pde4c, Mest, Hpse, Nfe2l1, Macrod1, Pmm2, Gpi1, Akr1c18, Foxc1, Lmf1, G6pdx, Slc35a1, Nt5c3, Ube2j1, Slc2a6, Gale, Galm, Hrh3, Bcl2l1, Ganab, Aatf, B3galnt1, Adcyap1r1, Dnajc30, G6pd2,
Pgk1, Ndufb3, Degs1l, Pigv, Necab2, Tmem258, St8sia2, Pnliprp2, Adam10, Magt1, St8sia4, Nudt1, Atp5if1, Pofut3, Eif6, Ndst2, Gxylt1, Frey1, Fuca2, Oard1, Rora, Ces2a, Ppat, B3gat2, Dse,
Adcy9, Ndufa3, Asgr2, Selenon, Upb1, B3gnt4, Neu4, Ndufb2, Dpyd, St6galnac3, Uck2, Bcl2, Krtcap2, B3gnt8, Chpf2, Nupr1, Il3, Pgam1, B3galt6, Gapdh, Rxylt1, Aoah, Slc25a12, Galns, St8sia6,
Hyal2, Ostn, Adcy4, Col2a1, Fbxo17, Ndufa5, Cmah, Tymp, Ndufb6, Ndufb1, Chp1, Pygl, Sult2a2, Gmps, Rab23, Gorasp1, Itm2a, Slc2a4, Tmtc4, Gpat2, Gucy2e, Hs3st3b1, Edem3, Pigq, Ins1,
Ganc, Dctpp1, Ndst1, Slc35b2, B4galt6, Papss2, Tgfb1, Fktn, Galnt7, Pde9a, Sptssa, Pomgnt2, Npc1, Tktl2, Sult2a4, B3gnt2, Nccrp1, Hk1, Prpsap2, Fgf2, Mdh2, mt-Nd4l, Ntsr1, St8sia5, Adal,
Myh8, Nt5c1a, Dhodh, Pgls, Arnt, Pals2, Hif1a, Galnt14, Dut, Extl2, Pomk, Mpi, B3gnt6, Cbr4, Adamts4, Gda, Map7, Galntl6, Pigf, Csgalnact1, Nme2, Tmem260, Sdha, C1galt1c1, Tnfaip6,
Ext2, Abcc5, Tyw1, Akr1c6, Tnip1, St8sia1, Ncstn, Ndufab1, Nans, Mustn1, Ldhd, Ak5, Pigg, Ppp2ca, Galnt17, Map2k1, Edem1, Gmpr2, Gne, Stt3b, Stoml2, Entpd5, Crem, Itgb8, Pde4a,
Akr1c13, Col11a1, Ostc, Arsb, Dolk, Gucy1a2, Cacnb4, Pomt2, B3galt1, Npr1, Ggta1, Hgsnat, Chst3, Mppe1, Abca7, Atp5f1c, Gnai3, B4galnt2, Galnt10, Pomt1, mt-Nd4, Hs6st3, Bmpr1b, Mir1a-1, Gal3st2,
Alg6, Entpd6, Atp1a2, Dhdds, Pde8a, Chpf, Lep, B3gat3, Atp5po, Adcy1, Nudt16, Uck1, Hk2, Chit1, Alg12, Mgat4f, Fbxo27, Pgd, Alg9, Gal3st3, St6gal2, Atp5pd, Extl3, Colgalt1, Cox11,
B3glct, Gorab, Pdgfb, Pmm1, Atp5f1d, B4galt3, Hexa, Acacb, Dnph1, Papss1, Sdhd, Pigx, Ndst3, Akr1b1, Slc35c1, Atp6v1a, Trim63, Mtrr, Fut4, mt-Atp8, Gpaa1, Cltc, Adk, B3galt2, Pigo,
Gpd2, Hnf1a, Pigp, Nudt2, Pde8b, Atp5mc1, Ogt, Pomgnt1, B3gnt3, Hspa1b, Pigt, Mttp, Urah, Esrrb, Hs6st2, mt-Nd1, Cox6b2, Fbxo2, Abca2, Ahcy, A4galt, Sult1e1, Lipa, Dctd, Idua,
Sult2b1, Chil3, Neu3, Gtpbp1, Nppb, Uap1, Fam3a, Man1c1, Ak4, Nudt15, Eogt

Gene set: GOBP_CARBOHYDRATE_DERIVATIVE_METABOLIC_PROCESS
carbohydrate derivative metabolic process
Exact source: GO:1901135
